L-alanine biosynthetic process
Rattus norvegicus, Gene Ontology annotations

The chemical reactions and pathways resulting in the formation of L-alanine, the L-enantiomer of 2-aminopropanoic acid, i.e. (2S)-2-aminopropanoic acid.

Identifier: GO:0042852
Synonyms: L-alanine anabolism; L-alanine biosynthesis; L-alanine formation; L-alanine synthesis
Parent terms: is a alanine biosynthetic process; is a pyruvate family amino acid biosynthetic process
Aspect: biological process
Evidence codes: ISO sequence orthology

Genes annotated directly (1):
- Gpt2 (glutamic--pyruvic transaminase 2): involved in, ISO
